# lymphocyte chemotaxis

Organism: Xenopus tropicalis
Source: Gene Ontology annotations
Aspect: biological process
Evidence codes: IEA electronic annotation

The directed movement of a lymphocyte in response to an external stimulus.

Genes annotated directly (1):
- cxcl16 (C-X-C motif chemokine ligand 16): acts upstream of or within, IEA

Identifier: GO:0048247
Parent terms: is a leukocyte chemotaxis; is a lymphocyte migration
